microRNA set: FAM168B
Species: Homo sapiens
Database: miEAA, miRTarBase mature

microRNAs (17):
hsa-miR-1199-5p, hsa-miR-1226-3p, hsa-miR-23b-3p, hsa-miR-26b-5p, hsa-miR-3140-3p, hsa-miR-3200-5p, hsa-miR-330-3p, hsa-miR-331-3p, hsa-miR-338-5p, hsa-miR-421, hsa-miR-4303, hsa-miR-5186, hsa-miR-578, hsa-miR-6751-3p, hsa-miR-8055, hsa-miR-92a-3p, hsa-miR-95-5p
